PCGF3
Homo sapiens, miEAA, NPInter mature

microRNAs (53):
- hsa-miR-101-3p
- hsa-miR-3065-3p
- hsa-miR-128-3p
- hsa-miR-215-5p
- hsa-miR-3148
- hsa-miR-29c-3p
- hsa-miR-26b-3p
- hsa-miR-223-3p
- hsa-miR-518a-3p
- hsa-miR-4303
- hsa-miR-3130-3p
- hsa-miR-4291
- hsa-miR-4458
- hsa-miR-517-5p
- hsa-miR-3200-3p
- hsa-miR-367-3p
- hsa-miR-92b-3p
- hsa-miR-216b-5p
- hsa-miR-485-3p
- hsa-miR-323a-3p
- hsa-miR-192-3p
- hsa-miR-363-3p
- hsa-miR-3681-3p
- hsa-miR-527
- hsa-miR-379-3p
- hsa-miR-27b-3p
- hsa-miR-767-3p
- hsa-miR-92a-1-5p
- hsa-miR-4500
- hsa-miR-448
- hsa-miR-548d-3p
- hsa-miR-32-3p
- hsa-miR-221-3p
- hsa-miR-590-3p
- hsa-miR-2053
- hsa-miR-625-3p
- hsa-miR-146a-3p
- hsa-miR-548x-3p
- hsa-miR-27a-3p
- hsa-miR-548p
- hsa-miR-98-5p
- hsa-miR-1297
- hsa-miR-29b-2-5p
- hsa-miR-1279
- hsa-miR-149-3p
- hsa-miR-3529-5p
- hsa-miR-216a-3p
- hsa-miR-29a-3p
- hsa-miR-875-3p
- hsa-miR-26a-2-3p
- hsa-miR-9-3p
- hsa-miR-222-3p
- hsa-miR-25-3p
